ZNF777 (zinc finger protein 777)
Homo sapiens, GTRD 20.06

Method: at least one ChIP-seq meta-cluster of the factor in the promoter, -1000 to +100 bp from the transcription start site

Bound genes (72):
- ENSG00000263884
- LOC124903667 (uncharacterized LOC124903667)
- ENSG00000259349
- CNR1 (cannabinoid receptor 1)
- ANKRD27 (ankyrin repeat domain 27)
- LSG1 (large 60S subunit nuclear export GTPase 1)
- MEGF10 (multiple EGF like domains 10)
- KDM5A (lysine demethylase 5A)
- ENSG00000272523
- HELB (DNA helicase B)
- RPS29 (ribosomal protein S29)
- INTS12 (integrator complex subunit 12)
- TSEN54 (tRNA splicing endonuclease subunit 54)
- RASL10A (RAS like family 10 member A)
- MATN1-AS1 (MATN1 antisense RNA 1)
- FNDC1-AS1 (FNDC1 antisense RNA 1)
- HAGLR (HOXD antisense growth-associated long non-coding RNA)
- LIMD1 (LIM domain containing 1)
- ENSG00000139323
- CUX1 (cut like homeobox 1)
- CCNJL (cyclin J like)
- LRWD1 (leucine rich repeats and WD repeat domain containing 1)
- ANKRD34B (ankyrin repeat domain 34B)
- GALNT4 (polypeptide N-acetylgalactosaminyltransferase 4)
- HOXD1 (homeobox D1)
- RANBP9 (RAN binding protein 9)
- GNAO1-DT (GNAO1 divergent transcript)
- UNKL (unk like zinc finger)
- MCCC1 (methylcrotonyl-CoA carboxylase subunit 1)
- MTBP (MDM2 binding protein)
- UBE2I (ubiquitin conjugating enzyme E2 I)
- CCDC77 (coiled-coil domain containing 77)
- FAM133B (family with sequence similarity 133 member B)
- SPACA9 (sperm acrosome associated 9)
- GNAL (G protein subunit alpha L)
- CCNB2 (cyclin B2)
- FRA10AC1 (FRA10A associated CGG repeat 1)
- POLG (DNA polymerase gamma, catalytic subunit)
- STAT6 (signal transducer and activator of transcription 6)
- RNF130 (ring finger protein 130)
- MVB12A (multivesicular body subunit 12A)
- ENSG00000255966
- LRRC63 (leucine rich repeat containing 63)
- MRPL39 (mitochondrial ribosomal protein L39)
- THOC1 (THO complex subunit 1)
- GNAO1 (G protein subunit alpha o1)
- GAPDH (glyceraldehyde-3-phosphate dehydrogenase)
- CERS4 (ceramide synthase 4)
- LINC02901 (long independently transcribed non-coding RNA 2901)
- SLC44A1 (solute carrier family 44 member 1)
- MICAL1 (microtubule associated monooxygenase, calponin and LIM domain containing 1)
- POLG-DT (POLG divergent transcript)
- LRR1 (leucine rich repeat protein 1)
- AC010319.3
- RBM24 (RNA binding motif protein 24)
- SLC27A6 (solute carrier family 27 member 6)
- LDHA (lactate dehydrogenase A)
- RTTN (rotatin)
- MRPL13 (mitochondrial ribosomal protein L13)
- ZNF396 (zinc finger protein 396)
- GSTCD (glutathione S-transferase C-terminal domain containing)
- APPBP2 (amyloid beta precursor protein binding protein 2)
- SNX10-AS1 (SNX10 antisense RNA 1)
- KIRREL1 (kirre like nephrin family adhesion molecule 1)
- LCP1 (lymphocyte cytosolic protein 1)
- RAB37 (RAB37, member RAS oncogene family)
- FXYD5 (FXYD domain containing ion transport regulator 5)
- MBTPS2 (membrane bound transcription factor peptidase, site 2)
- ENSG00000269054
- CASKIN2 (CASK interacting protein 2)
- AC108134.2
- RNFT1-DT (RNFT1 divergent transcript)
